Organism: Drosophila melanogaster
Source: FlyEnrichr library GO Biological Process GeneRIF Predicted zscore
Set type: genes predicted for the term from their co-expression with genes already linked to it

Genes (28):
- Ada2b (transcriptional Adaptor 2b)
- Art1 (Arginine methyltransferase 1)
- aurA (aurora A)
- cav (caravaggio)
- Cdk2 (Cyclin-dependent kinase 2)
- CycA (Cyclin A)
- CycD (Cyclin D)
- dnk (deoxyribonucleoside kinase)
- dup (double parked)
- e(r) (enhancer of rudimentary)
- Grip71 (Grip71)
- gus (gustavus)
- Hpf1 (Histone PARylation factor 1)
- Larp7 (La related protein 7)
- lok (loki)
- mad2 (mad2)
- MAN1 (MAN1)
- Marcal1 (Marcal1)
- Mcm10 (Minichromosome maintenance 10)
- MED22 (Mediator complex subunit 22)
- Nlp (Nucleoplasmin)
- nopo (no poles)
- Ote (Otefin)
- phr6-4 ((6-4)-photolyase)
- pim (pimples)
- Sse (Separase)
- Tbp (TATA binding protein)
- TFAM (mitochondrial transcription factor A)

Gene list: male sex differentiation (GO:0046661)
